Organism: Homo sapiens
Source: Alliance of Genome Resources disease annotations
Evidence codes: IAGP association of genotype and phenotype

Associated genes (1):
- PAX8 (paired box 8): implicated, IAGP

Disease: congenital nongoitrous hypothyroidism 2
A congenital hypothyroidism that has material basis in heterozygous mutation in the PAX8 gene on chromosome 2q13.
Identifier: DOID:0070124
Synonyms: athyreotic hypothyroidism; CHNG2; congenital hypothyroidism due to thyroid dysgenesis; congenital hypothyroidism due to thyroid dysgenesis or hypoplasia
Parent terms: is a autosomal dominant disease; is a thyroid malformation; is a Congenital Nongoitrous Hypothyroidism
